Organism: Homo sapiens
Source: ChEA3, Enrichr query co-occurrence library
Content: the 300 genes that most often appear with the factor in gene lists submitted for enrichment analysis

Co-occurring genes (298):
EGR1 NCOA3 BHLHE40 ZNF416 FEM1C ZNF551 ZNF256 PXDN ZIK1 PMAIP1 ZNF776 ZNF304 ZNF329 ZNF772 PDPK1 SRCAP ZNF614 PKN1 SMIM29 GADD45B DNAJB6 IRS2 DUSP5 ZNF419 PPP1R15A
ATF3 KLF4 ZNF211 SGK1 KLF6 ZNF649 MELTF JUN ADM ZNF549 MYC LCOR ZNF274 ZNF426 DDIT4 ZNF136 NIBAN1 COLEC11 ZNF420 ZNF227 SLC2A3 CELSR1 ID3 HOOK2 LRIG1
PBX1 POLR1B RHOB SOX4 POLR1G ARID5B SOCS2 DDIT3 CDKN1A GDF15 AURKB CITED2 SLC7A11 ZNF260 SIRT1 ZNF317 ZNF570 EFNA2 TNFAIP3 CTDSP2 JMY ZNF529 ID1 ZNF268 ZNF773
ABCB1 ZNF14 SATB1 ZNF606 OSER1 ZNF544 ID2 PIK3R1 RGS2 THBS1 ZNF281 ZNF613 RNF4 FZD9 FOS SERPINB8 CHEK2 ZNF91 PRNP TXNIP ZSCAN18 SMAD7 ZNF480 HOOK1 ZFP36L2
ZNF615 DDR2 NFE2L3 SLC7A5 B3GNT2 ZNF567 JARID2 HHAT MCL1 MLF2 ZNF33B ZNF43 FHL2 VEGFA ZNF107 ZNF350 DHX8 CCND1 ZNF45 ZNF160 ZNF616 POPDC1 KLF10 ZNF12 ZNF845
ITM2C JUNB BTG2 CHD6 CCN1 GADD45A DUSP4 PITRM1 LGALS3BP PLK2 ZNF667 INSIG1 IFIT1 DHX15 AKIRIN1 HMOX1 TIMP1 NUFIP2 SALL2 CXCR4 KLHL24 ZNF264 NETO2 FGFR1 GNPDA1
TRIB1 CYP1B1 ZNF75A ZNF530 ZNF627 ARRDC3 BAMBI ZNF586 NFIL3 TSC22D1 ZNF585B DUSP6 LRATD2 PPRC1 ZNF184 PLPPR3 MXD1 BCOR FADS1 PDE4D CXCL8 ZNF121 BASP1 CEMIP2 ZNF226
ZNF548 ZNF470 DPYSL2 BPTF CPEB4 DUSP12 ZBTB43 TRAF3 ARHGAP42 GTF2I TCF7L2 ZNF84 ZNF766 EPRS1 CCNG2 SERTAD1 BCL6 ZNF675 AHNAK CCN2 SESN2 CSRNP1 TSC22D3 ZFP36L1 NR4A2
PHLDA1 ZNF10 ZNF138 ZNF550 ZNF682 DDX21 IER3 ZNF253 VLDLR AKAP12 TNFRSF21 ZNF607 LPCAT1 ARL5B SEL1L3 AMD1 TRIO ZNF180 CPA4 ARRDC4 ZFP36 KBTBD7 H1-0 CXADR HMGCS1
ZNF792 ZNF432 ZNF461 SGK3 KIT LRRC8D TPM4 SLC38A1 TOB1 JUP SSBP2 ZNF770 ZNF569 ZNF460 SPRY2 RAB11FIP1 MRTFA SKIL PRMT6 UGCG SOX9 NFKBIA ZNF140 IGFBP4 BCL2
KDM5B PARP1 RIT1 FOSL2 CADPS2 ZFP30 JMJD1C CDC42EP3 TM7SF2 IFIT3 ZNF791 ZNF608 DUSP10 OLFML2A ABCA1 HSPH1 PEG10 HERPUD1 RBM25 MX1 MSH6 ZFP69B ZNF573 ZNF83 FLNB
GTF3C4 FNDC3B ANXA3 HIF1A MEF2C FANCA INSL6 CHAC1 CA2 PRKAR1B AEN BIRC3 NEDD9 CBLB ZNF24 IFIT2 ZNF331 ZNF585A JUND FZD7 SEMA3C CREB5 KLF2

Transcription factor: ZNF134 (zinc finger protein 134)
